Organism: Bos taurus
Source: Gene Ontology annotations
Aspect: biological process
Evidence codes: IBA biological aspect of ancestor; IEA electronic annotation; ISS sequence or structural similarity

Genes annotated directly (3):
- YBX1 (Y-box binding protein 1): involved in, ISS
- IGF2BP1 (insulin like growth factor 2 mRNA binding protein 1): involved in, IBA
- CSDE1 (cold shock domain containing E1): involved in, IBA; IEA

Genes annotated directly: involved in, IEA (5):
- DHX9 (DExH-box helicase 9)
- HNRNPD (heterogeneous nuclear ribonucleoprotein D)
- IGF2BP3 (insulin like growth factor 2 mRNA binding protein 3)
- PABPC1 (poly(A) binding protein cytoplasmic 1)
- SYNCRIP (synaptotagmin binding cytoplasmic RNA interacting protein)

GO term: CRD-mediated mRNA stabilization
An mRNA stabilization process in which one or more RNA-binding proteins associate with a sequence in the open reading frame called the coding region instability determinant (CRD).
Identifier: GO:0070934
Synonyms: coding region determinant-mediated mRNA stabilization
Parent terms: is a mRNA stabilization
